Organism: Dictyostelium discoideum
Source: Gene Ontology annotations
Aspect: molecular function
Evidence codes: IBA biological aspect of ancestor; IEA electronic annotation

Genes annotated directly (2):
- DDB_G0291524 (glycoside hydrolase family 27 protein): enables, IEA; IBA
- melA (hypothetical protein): enables, IEA

GO term: alpha-galactosidase activity
Catalysis of the hydrolysis of terminal, non-reducing alpha-D-galactose residues in alpha-D-galactosides, including galactose oligosaccharides, galactomannans and galactolipids.
Identifier: GO:0004557
Synonyms: melibiase activity
Parent terms: is a galactosidase activity
